Organism: Homo sapiens
Source: Gene Ontology annotations
Aspect: biological process
Evidence codes: ISS sequence or structural similarity

Genes annotated directly (1):
- NKG7 (natural killer cell granule protein 7): involved in, ISS

GO term: natural killer cell mediated cytotoxicity directed against tumor cell target
The directed killing of a tumor cell by a natural killer cell through the release of granules containing cytotoxic mediators or through the engagement of death receptors.
Identifier: GO:0002420
Synonyms: NK cell mediated cytotoxicity directed against tumor cell target
Parent terms: is a natural killer cell mediated immune response to tumor cell; is a natural killer cell mediated cytotoxicity
